# SEPT8

Organism: Homo sapiens
Source: Harmonizome dataset Pathway Commons Protein-Protein Interactions
Set type: interacting protein
Association: protein-protein associations from low-throughput or high-throughput protein-protein interaction data
Measurement: association by data aggregation

septin 8. This gene is a member of the septin family of nucleotide binding proteins, originally described in yeast as cell division cycle regulatory proteins. Septins are highly conserved in yeast, Drosophila, and mouse, and appear to regulate cytoskeletal organization. Disruption of septin function disturbs cytokinesis and results in large multinucleate or polyploid cells. Multiple alternatively spliced transcript variants encoding different isoforms have been found for this gene. [provided by RefSeq, Jul 2014] (NCBI Entrez Gene Database, 23176)

Genes (698):
ERGIC3, TRIM24, PTK2, SCAMP1, KLC4, PACSIN2, XPO4, PRAF2, EIF2B3, FGD3, TBC1D15, VPS4A, SEPTIN2, SMAD2, SEPTIN11, CAB39, SNX1, PLEKHA2, VPS45, MYO6, CLTC, STAT3, MYO7B, AKT1S1, CKAP5,
SAR1A, SNX15, CDK4, SNX17, EPB41L5, PPP2R2A, MVB12A, DOCK5, GOPC, RUFY1, NEK9, DCTN3, GNB1, GNAI2, APPL2, BCAP29, PCYOX1, CHEK1, COPE, CLN5, ANXA11, ADAM10, ARFGEF1, ATR, PLA2G4B,
STOML2, FRMPD3, RAB5A, TSG101, AP3B1, CTSA, RHOT2, RAC1, RASL11A, RAB6A, CSNK1D, SH3GL3, CTNND1, RAB43, RACK1, LAMP1, RAB20, TXLNA, SDF4, ARAF, EPB41L2, PPP2R1B, RIN1, RAB1B, CDC5L,
LRP10, ELMO3, CHMP1A, RAB25, IQGAP3, CHD3, KIF4A, RABL2A, CCND1, TRAPPC5, SNX8, PLEKHH1, GALC, ATP6V1A, FNBP1L, PLEKHA5, EPHA2, CPLX1, DUSP3, PPM1A, PPP4R3A, TTC19, DOCK6, OSBPL8, ANXA1,
NCSTN, RAB3GAP2, LGMN, KMT2B, BLOC1S1, MAP2K3, ANXA9, ECSIT, SNX2, SCP2, PLEK2, RHOA, EXPH5, GOSR1, GADD45GIP1, COPZ1, VASP, RAB14, ATP6V0C, RAB8A, WDFY3, PTPN9, ARL5A, SNAPIN, EXOC4,
AP1S1, LRBA, ZFPL1, BIN1, USH1C, KLC1, TBC1D17, SIGMAR1, MAPK3, STK39, PICK1, GPRC5A, RALB, CHD4, CCDC50, RAB33B, NF1, SEL1L, SEPTIN5, A2M, PRKAA1, BLOC1S2, AIDA, MAP1S, GNAI1,
YIF1A, PKN2, DYNC1LI2, HIP1, DYNLRB1, SKP1, FGD4, DYNC1LI1, SLC25A33, RAB17, CHP1, RAB21, PRKAR2A, PPP1R9B, TJP1, ZFYVE1, PLA2G4A, TM9SF1, HAUS1, FERMT1, NF2, TRAPPC4, PTK2B, WASF2, EPHB2,
FIG4, TAOK3, CTNNB1, HLA-B, DCTN2, OSBPL11, RAP2B, SPECC1L, ERBB3, KIF2A, PDZD8, VPS39, SH2D3A, ATG3, GRTP1, SEC22B, PSAP, PTP4A1, KLC2, PLEKHA1, NAAA, STX18, RAB18, MOSPD2, STX4,
RABAC1, RHOT1, SNAP29, ATP6V1C2, RIF1, ARHGAP8, CDC42BPB, RANBP1, ARAP3, RHEB, CDK5, MAPK8IP3, GNAS, KHDRBS1, RAB7A, VPS33B, CDC42SE2, RRAS, ANXA2, PPHLN1, RAB11B, CLCN7, ARHGAP18, EXOC1, CISD2,
AP2M1, TNK1, CADPS2, OSBPL3, LGR5, USO1, SEPTIN4, SFT2D3, EXOC8, PIK3R1, DYNC1I2, GNAI3, RIC8A, SMC3, SYNE2, STX17, ANKRD11, PLEKHG3, DTNBP1, CDK1, COG4, RIMS1, BAIAP2, MAPRE1, CLASP2,
AP2A1, CHMP5, GBA1, MOB1B, ARL8A, PIK3R4, GOLPH3L, STX3, PPP1CA, EXOC6, CFL1, CHMP2A, SMC4, PIN1, BCAP31, TAOK1, RAB2A, RAP1GDS1, SEPTIN10, VPS4B, VPS37B, CNN2, TNFAIP8, SNX5, GM2A,
TRRAP, GOSR2, TOM1, SEC23A, TSC1, MCM2, GNA11, GSK3B, GNAQ, ARHGEF26, MAPKAPK3, SEPTIN7, STARD7, SCAMP3, URGCP, NKIRAS2, NSF, EIF2B5, TRIM28, ARHGAP35, STAT1, ARHGEF1, EPS8L2, PMF1, TBC1D1,
ARFGEF2, ANKFY1, GBF1, PPP1CB, RAB19, SLC30A9, SNAP23, VIPAS39, CALR, UBC, ATP6V1D, ARL6IP1, SYK, RRAS2, GAPVD1, HAUS3, ANAPC7, NEDD1, PDS5B, IQGAP2, SH3GLB1, DOP1B, ATM, AP3S1, AP2B1,
PHB1, RSF1, SNX14, TFRC, BLOC1S6, ARL15, ERLIN1, GOLGA7, ZWILCH, SCFD2, OSBP, PCTP, RANBP17, NEK6, PDCD6, ARHGEF10L, MAPK14, EIF2B1, SNX3, STXBP2, VPS25, EXOC7, TJP2, DYNC1H1, TAP2,
JAK1, USE1, CHMP6, NAPA, WASHC2A, RPS6KA3, EIF2B4, EXOC3, PIK3C2B, SEC31A, CDK14, COG5, MTOR, CDC42, ZWINT, TGFBRAP1, STX7, FLOT1, EPS8L3, IQGAP1, CANX, ATP6V1G1, CDIPT, LIN7C, VAPB,
MYH9, SPC25, ARF6, CIB1, TLN2, STXBP3, COPB1, PLEKHA7, WASHC4, XPOT, VPS51, ITPK1, USP9X, ANXA5, IPCEF1, SCAMP4, PPP1R7, SNX13, CENPV, RTN3, KIFC1, PITPNM1, ZW10, SNPH, GRB2,
HTT, ARL1, RPS6KA1, AGK, RALA, MAPKAPK5, PTPN1, STX5, ATP6V1H, PRKAB1, VPS52, DIAPH1, SH3BP1, VAPA, SH3KBP1, SRRM2, ARF1, VPS28, ATP6V1B2, PPP2CA, ARF4, DNM2, STAT5A, RPS6KA5, WASL,
MARK2, RAB3GAP1, SHD, DGKK, DNM1L, ROCK1, NAPG, SH3GL1, ACTN4, PTPN6, EGFR, LAMTOR3, COPB2, RABL6, TUBGCP2, FLII, VAC14, MAD2L1, SH3GLB2, TP53BP2, HOOK1, PPM1B, ERBIN, STARD10, CUX1,
TMED10, AP1M2, PRKDC, NAGLU, KIF20B, ERGIC2, TTI1, HSPA1B, TLN1, BLOC1S4, LMO7, LSG1, UCHL3, BET1, NUDC, MAPK1, PLEC, VAMP3, WASHC5, STAM, COG3, EIF2D, SCYL1, UHRF1, GAA,
KIF1A, PDCD4, NIBAN2, PPP5C, HOOK2, LRCH4, BLOC1S5, SMC2, ARHGAP17, ADRM1, XPO7, DOCK1, RAB5C, ULK3, SGK3, CLPB, OSBPL10, CALM1, SEC61B, GOLT1B, ARAP1, RAB13, STX16, PRKCD, VPS16,
CPNE1, ANXA7, ARFRP1, SEPTIN9, CDC42BPG, ANXA4, GDI2, BAZ1B, RHOG, PDS5A, ANXA3, VPS33A, STAG1, VAV2, AP3M1, ANXA6, SNF8, ILKAP, HAX1, SEPTIN14, STX12, SNX27, NRBP1, GOLPH3, STAT6,
AP2A2, NEU1, WLS, LANCL1, VPS36, RAB10, GLYR1, ARCN1, ASAH1, CPNE3, YKT6, GTPBP1, VAMP8, STAT5B, VPS11, TEC, PRKAG1, ARHGAP1, SELENBP1, ATG5, USP8, PHLDA3, VAMP7, AP1G1, AHNAK,
MAPK7, PGAM5, HCFC1, VRK1, ACOT11, CHMP1B, PLIN3, VPS29, SNTB2, TBC1D10B, VTI1A, RABL3, RAP1A, STAMBPL1, RMND1, ARL2, WDFY1, ASPSCR1, SMAD4, RAB23, RAB1A, RHOF, NSMCE3, ACSF2, SHB,
CLTA, MVP, UNC93B1, NRAS, PLS1, MAP2K4, VPS35, RB1, SYNJ2BP, ATG7, ARL8B, PITPNA, STARD5, SNX4, STK38, IRF9, GOLIM4, DGKQ, LYN, IST1, RSU1, DNMBP, PSEN1, TRAPPC3, EHD4,
RPS6KA4, HGS, SH3GL2, ABR, EPS8, ILK, LAMP2, PPT1, SCARB2, REPS1, LEMD3, MAP2K2, HIP1R, MAPK13, EHD1, SMC1A, ERLIN2, GIGYF2, RAB9A, CDK11A, NUP50, RAB5B, DYNLL1, EIF2B2, BCCIP,
KNTC1, NCAPG, ABI1, MAPKAPK2, VPS26A, DIDO1, SNX6, RABEP1, CACYBP, TBC1D4, SEC61A1, GRIPAP1, TPX2, ERGIC1, CSNK1A1, PITPNB, MYOF, RANGAP1, RINT1, CNPY3, VTA1, BNIP1, SNX12, SCAMP2, EXOC2,
ATP6V0D1, ACAP2, FLNB, TXLNG, PDCD6IP, COMMD3, KIF11, STEAP3, ATP6V1E1, ATP6V1C1, CASK, VPS18, RNF8, PHB2, CDC23, SWAP70, HLA-C, ARHGEF2, TELO2, MON2, RBX1, SCFD1, DST, TBC1D9B, SNX9,
RAPGEF4, RACGAP1, WASH2P, BAZ1A, SNX7, SEC61G, SACM1L, CSNK2A2, OXSR1, TAGLN2, AP3D1, COPG1, SPTBN1, MAPK8, RAN, KIF5B, PLEKHF2, SFT2D2, RAB35, TMED1, EXOC5, PHLDA2, TAP1

Link: http://www.ncbi.nlm.nih.gov/gene/23176
